# Rapp-Hodgkin syndrome

Organism: Danio rerio
Source: Alliance of Genome Resources disease annotations
Evidence codes: IEA electronic annotation

An ectodermal dysplasia characterized by abnormal development of ectodermal tissues including the skin, hair, nails, teeth and sweat glands and anhidrotic ectodermal dysplasia with cleft lip/palate.

Associated genes (1):
- tp63 (tumor protein p63): implicated via orthology, IEA based on TP63 (Hsa)

Identifier: DOID:0060330
Synonyms: anhidrotic ectodermal dysplasia with cleft lip/palate; ectodermal dysplasia, Rapp-Hodgkin type; ectodermal dysplasia syndrome, Rapp-Hodgkin type; RHS
Parent terms: is a autosomal dominant disease; is a ectodermal dysplasia; is a syndrome; is a cleft palate; is a cleft lip
